Set: r3 part of dorsal parvicellular reticular formation
Species: Mus musculus (genes given as human orthologs)
Database: Harmonizome dataset Allen Brain Atlas Adult Mouse Brain Tissue Gene Expression Profiles
Set type: tissue
Association: gene-tissue associations by differential expression of gene across tissues
Measurement: gene expression by in situ hybridization

High expression (838):
TMEM81, TMEM126B, KNOP1, MPHOSPH9, ZNF449, NDUFA9, ITGA9, ARHGAP9, HGSNAT, GTPBP3, SFTPC, NOL9, CRYGN, MUC5B, CIT, PMS2, PARP2, ANKRD9, CCDC9B, DIAPH1, FAM120B, TMEM86B, ESRP2, PHF6, DDX10,
CMPK2, NCF1, CALR, CCDC85B, RNASEH2C, THRSP, SLC7A2, PIGO, COQ10A, WDR7, GEM, TYW1, ZGRF1, ORC1, RAD1, MRPL47, PIAS4, TRIAP1, RRN3, PPIG, TAPT1, TMEM207, EIF1AX, VSX1, PRIMPOL,
RAMAC, GANC, TSKS, DMP1, HELQ, KLHL6, MMP1, RECQL, CELSR2, MAEA, JAKMIP2, L3MBTL4, EBAG9, IL13RA2, TMEM87A, FCHSD2, TREX2, ABCA1, GEMIN8, DIPK1B, RADX, TTC36, GPR107, KLHL40, G6PC3,
OSTF1, BUD23, MRPL46, DPCD, NSRP1, SERPINE1, SPDYA, TTI2, TRAPPC12, DIS3, TEX30, BCAS1, POLRMT, SLIRP, CEP250, HTRA4, KIF6, SKIC2, RPGRIP1L, PFN3, EPC2, IL40, NOP14, SEM1, PHOSPHO1,
CEP295, GLRX, KBTBD3, PDRG1, RABGEF1, INO80D, CDX4, SLC45A4, KCNRG, JAK1, MUTYH, CYB5R2, ARL14EP, PARD3B, C1orf159, DDX56, FERMT3, MSANTD1, ZMYM1, TRADD, KLK14, EVPL, CPA2, MOB2, AP1M1,
APMAP, SCRN2, SEC14L4, RBAK, ARL4C, LRRC61, POLG2, SSBP1, GMPR, DMRT3, UIMC1, NABP1, DSC1, LRRC26, PSMD6, PPL, STAM, TNFSF13B, NXPE3, FBLN7, PEDS1, TTC23, WWP1, ABHD17A, P2RY2,
CYREN, MTAP, SLC25A25, SHISAL2B, ERICH1, HPN, KLF8, AP1AR, TMEM102, SNRNP25, CXCR3, SIMC1, B3GALT5, GAL3ST1, ABCB9, MRPL54, POLR1F, ABCF2, SCAMP1, CENPL, NIF3L1, CCDC198, RASIP1, DAB2, ITGA2,
MRPL22, CCDC70, LRP12, BET1L, DHDDS, TUFT1, MOGS, ELMOD2, IGSF10, RGR, FAM228A, PGAP4, MAGEA11, FBXL18, EMID1, SNRPD1, MFSD8, RWDD1, UBE4A, WARS2, TAL2, WDFY2, SPATA21, NIPA1, ABCA9,
PTP4A1, LOC728637, RPP30, MRM1, ABHD6, KLHDC9, CDCA7, VCPIP1, FBXL15, GLIS2, SAP30L, PAQR9, UBE2L6, CAND1, TIMM10, ATP5MJ, SMC1A, TSEN15, POMT1, GORAB, CEP290, NUDT5, RNF113A, SCN4A, CTSE,
NAXE, SUPT4H1, PKN3, NIPBL, TIMM8A, LMBRD1, EIF2AK1, TBC1D5, C3orf62, EDEM3, HPS6, PSMD12, PAQR4, NEFH, MED28, QTRT2, USP20, UBR1, THNSL1, KCTD15, MEP1B, FDXR, CPVL, UQCRHL, EIF1AD,
UBE2D3, CIDEC, PSMG1, SENP5, SMIM19, RPF1, MRPS2, ITPKC, CAST, WNK4, TFEB, MPHOSPH8, TXNRD1, SLC25A30, HECTD1, SS18L2, STAR, PCYOX1L, EPHB2, NRG3, MTIF3, CHD9, ERMP1, NEK9, NKIRAS1,
CCDC110, CDK8, OSBP, HOXC10, SGCA, ATP5MF, ARMC3, B4GALNT3, CHCHD7, TMPRSS12, ANGEL1, BTBD2, ADAMTS14, TRIM72, FITM2, ABCA5, LGI3, NME1, SALL2, LRP5, BCL2, MTM1, WTAP, ATP23, SPA17,
IKBKG, HSPB2, GSR, SOWAHD, SCAMP2, MRPL21, GEMIN7, DNAJC15, PGS1, ZDHHC3, PDE11A, UFD1, RGP1, SEC23IP, ABHD12, ZNF146, PARVA, PLSCR5, CLEC6A, SCO1, PSMD7, H1-6, KHK, SCAPER, RPAIN,
HAT1, PROSER1, STK39, PUS7L, ATP6V0E2, HAUS3, FBXO40, ZC3HC1, AARS1, DQX1, ATP6V1H, IZUMO3, FGD1, MED20, LPCAT2, NBAS, CCDC186, NSD1, DAZAP2, UPK3BL1, TFE3, GLS2, TNK2, MRPL3, NFKBIZ,
TAB3, PSMB3, CLUH, ARHGEF11, CAPNS1, CEP152, POLL, RBM41, CFAP184, DDX59, PTGDR2, SLITRK4, GXYLT1, TGM1, ORAI1, TRAF3IP3, TDP2, SAXO6, AREG, SAMM50, GTF2A1L, XKR6, EPB41L3, ZNF454, BIN1,
C5orf47, C6orf47, BCHE, ERAL1, KCNA1, VAX2, BRIX1, N4BP2, GPSM1, CFL2, ZFYVE9, SIX6, SDF2, EIF4E, ATP8A2, LGMN, EXOC4, DPYSL3, CNNM2, ARHGEF18, HPD, MAPK8IP1, PWWP2B, TULP1, CAT,
SLC2A8, LSM3, RHOF, TCF15, ADAM23, PAQR7, ABCC10, VAMP3, CHPF, SLC38A9, ABCA6, CYP27B1, RBM12, SLC27A2, NUFIP2, ANKRD16, BEND6, SMAD6, FES, CBY2, KCNJ14, DEXI, SGF29, GLYAT, CNOT11,
GULP1, SAR1B, VIRMA, CLMB, TPD52L3, SLC41A2, RNF8, LYPLA2, C2orf80, HDDC2, AGPS, GUK1, HMGXB4, PRCP, FMO3, MSH2, GPN1, WDR59, AP2M1, COASY, PHTF1, MED21, SPIRE2, ZFAND2A, KRT25,
XK, SELE, HIBCH, KPNA4, STK10, NCDN, LPIN3, THEM6, UBE3D, MS4A5, RMC1, UFM1, TM2D1, TNNI1, CHODL, ASXL2, RHBDD3, RNASEH2B, PC, PEX16, HAS3, FNDC10, SCTR, RCC2, TFRC,
GRAP, WDR91, TASL, MTREX, ASAH2, TBC1D15, DYNLT3, PPP2R2A, VGLL4, C1orf216, TBC1D19, SF3B4, FLT4, OSGEPL1, TRPM2, SNIP1, CKB, SDHD, DHRS13, PRPF8, IMPA1, EEF2, EEF1AKMT2, LZTS2, ZCRB1,
CSRP3, DFFA, CD151, MEGF11, PRDX5, BLZF1, BATF, MSC, ECSCR, BABAM1, NACC2, ACP1, TARS2, CCT3, TRMT10A, SLC25A45, TEX26, BCL2L13, RIMKLA, MOCS3, TSSK1B, RNF223, TDRP, C2CD2, PPP1R3A,
WDFY3, ENAH, GUCY2D, LRRC75B, CGNL1, MAK16, FBXO5, OOEP, SURF2, NAALADL1, FDXACB1, KRT13, MTHFD1, GGA3, OR4C3, PEMT, UBLCP1, PLAU, MUS81, FSAF1, MISO1, ZNF32, TTK, NDUFC2, PANX1,
HARS1, FITM1, SNN, OPA3, GPR39, HHATL, AHNAK2, LAMA5, DIXDC1, OARD1, EIF5A2, BLVRA, LMOD2, CLIC3, IL12RB2, ZDHHC1, TTLL1, MVB12A, BRICD5, WDR81, CRYGS, LTB, SLC60A2, PLCD4, RABEPK,
ZDHHC20, C5orf15, PSD4, P2RX6, RCBTB1, IL1A, PDE12, PALS1, TAS1R1, LOC390937, YEATS2, TATDN1, GYG1, SMIM1, CCDC191, LMTK1, S1PR2, EPM2A, OCSTAMP, SIRT2, ZNF511, SMIM20, CFAP70, INTS2, SRXN1,
HSDL1, TSC22D3, RUVBL2, CHD1, SEL1L, HSPB1, ACYP2, C17orf58, PFDN2, NOL6, CHST6, SLC7A14, RPS18, GLRB, SLC26A9, UBE2V2, REL, FAM8A1, POLR3A, CKAP5, ZNF420, WNK1, C9orf50, TNKS, SHISA4,
TBC1D2, PIDD1, ORC5, TMEM216, ANTXRL, GBF1, AGTR2, CYP4F2, HFE, STX18, CCR7, UPP2, TEX35, MYPOP, ATG2A, RUVBL1, SYMPK, GOLPH3, TMX3, OR13G1, GPR183, NHS, CAPN2, COX6B1, PMEL,
MAP7D2, MTOR, EP400, TMEM33, MYADML2, C5orf63, DDX47, LARS1, PHOX2B, MRPL44, TMEM184C, SEC31A, ATP6V1G3, FGF18, ING3, MRPS10, IP6K3, PHKG2, CFAP276, UBE2R2, SARM1, SMAD7, COQ6, ANKRD35, ZC3HAV1L,
CACYBP, TMEM213, RIOX1, WASHC3, TMEM165, TIMM21, CDA, HIKESHI, GLRA4, ENTPD7, NDUFB8, NINJ1, DPP9, TRAF1, TMEM26, GCDH, UROS, SCN4B, PRAF2, MARCHF5, EXTL2, CPNE3, PER3, BCO1, EID3,
DACH2, ADAMTSL3, SPRR3, MTF2, TMEM14A, ENPEP, PTPMT1, ACOX2, ZNF566, MANEA, LYG2, MDFIC, GDAP2, TRAPPC1, TANGO6, CLU, C1orf116, TMEM43, NDUFB5, UBAC1, NT5C3B, SAT1, EAF1, METAP1, PIP4K2A,
CHD6, DEF6, CCDC87, AK8, H1-3, HAPSTR1, ROBO1, SRP19, MTRES1, CERS1, KCNC3, MRPL52, KLK8, TLE5, ACAD11, CAPZB, PRSS12, ZMAT3, ARHGAP15, SMCO2, HAGHL, ARMCX1, CAMK2G, WDR19, C2orf69,
DAXX, RASGRP4, TTC39A, FBXO33, GRSF1, KLF12, PLBD2, BNIP3, HCCS, NT5C1A, MRPL17, MCU, CPT1B, SMIM7, INSR, ENTPD3, TSEN54, CSNK1D, TAMM41, ESYT1, SFMBT2, ATP5F1C, ZMAT1, S100A5, EIF3L,
HAGH, IDH3A, SPRTN, TIGD3, ANO10, CMC1, PEX10, ELP4, SLC25A33, LPCAT4, DDX49, CACNG2, CCT8L2, SLU7, NDUFB2, SLC35H1, ZIK1, THOP1, FAM13C, ST3GAL6, RB1CC1, CEACAM19, SPARCL1, ITPRIP, KRT222,
NSUN2, TRMT10B, CD164L2, ADAMTS3, HMCN1, ANKRD55, APLP1, MAP3K9, CISD3, COPS9, PHAX, CACNG7, ATXN7L2, ERCC3, NDUFS8, PPP1R3G, ECI2, KCNJ10, LRRC8C, UBE2M, ATP6V1B1, MOCS2, NDUFV1, MRPS18A, TTLL11,
PUM3, DGAT1, MPI, YTHDF3, SPX, LCORL, NECTIN4, MSH6, SACK1F, LSG1, RND1, SSTR3, MYDGF

Low expression (583):
C1QTNF2, KDM6A, HOOK1, SPNS3, GPR161, CPNE2, CSHL1, TCP11L2, ACKR2, TOM1, STARD7, TBC1D21, POU5F1, ARL4A, UNC5D, COMMD3-BMI1, FOS, COL8A2, TXN2, GATA3, NOS3, AEBP1, GLCE, FXYD1, TMEM176B,
FSD2, PPEF1, FJX1, IFNE, IL16, PCOLCE, RBM39, ZC3H12B, PLIN2, PCCA, MYOD1, SMAGP, MAP3K19, ID3, STON1, KLF6, TPM3, UNK, FAM219B, ADAMTSL1, NFKBIL1, TAF6, C1orf21, PSMB10, ANO2,
CRIP1, TMEM179B, OSBPL3, SUCLG2, DNMT3L, RAMP2, FANCB, LOC152586, DUSP2, SESTD1, TMEM119, TREM1, PPIC, PNRC2, ID2, FBXL16, SSH2, BNIP2, STRA6, CD300E, PLAC1, TOR3A, DXO, CPNE5, GTF3C4,
COL9A3, SUSD5, PRPH2, SLC25A18, BCL11A, CBY1, PTX4, CDC42EP4, GRB7, C3orf52, BEX4, NECAP2, LHFPL1, BPIFA1, FOXF2, MIDN, AMER3, SOX4, USP12, UGGT2, ADAM17, SYT1, ZNF354A, RGS8, MFGE8,
GRIK5, MTPN, LCN6, GATA6, PRG2, GABRG3, GDF1, TPH2, TMEM53, TTC14, LINGO2, DNAI3, C10orf71, ZMYM3, SMTNL2, OR5I1, TRAT1, CDH11, NFIA, CCR8, TMEM38A, PCDHGA10, GLDC, SPEM2, ZC3H6,
CEMIP, TENT2, C1QC, IYD, NUMBL, HOXA9, EIF4ENIF1, PPP1R16A, SEMA3G, C3AR1, COL4A1, MIB2, COL9A2, TMEM171, C9orf43, AP2A2, SLC6A6, DCAF7, RHBDF1, SCN3B, BPIFB2, NT5DC3, KAT8, TGFB2, KIF24,
ASTN1, SEL1L3, RFX2, PIM1, HMGCR, ZEB2, AUTS2, KLF4, STUM, GTSF1L, NCOR1, UBE2Z, ACTL7B, XYLT2, FKRP, AGAP2, KCNG3, COL8A1, IGSF8, WDR86, SYNPO, NCF2, CDC6, PPP6R2, HYAL1,
TNFRSF8, ANKS4B, TMEM237, GSX1, ZW10, LHFPL2, TMEM64, TRIB3, RIN1, MARVELD1, GEMIN4, RCN1, SHOC1, KL, POU2AF3, PDGFRA, OTUD6A, DPPA2, CCL5, LCN10, CXADR, SEPTIN5, FZD4, TFAP2D, RASSF1,
METAP1D, SNRNP40, FOXL1, RBPMS, PHYH, DCAF12L2, BTNL2, HPCAL4, RTL4, MTARC2, ARHGAP33, CASZ1, FOXD1, CIMIP2B, RBFOX1, DNASE1L3, AMELY, CLDN4, SLC1A3, FAM110D, LAMA4, RNF212, ACVR2A, SH3RF3, FBXW4,
BDH2, NPY, SLC25A44, OR51D1, PCGF1, CXCL14, EIF5A, NLRP12, C1QTNF4, LURAP1, GPRIN1, SLC6A20, ZNF616, ATF5, MARCKSL1, ADAM10, DNAH2, RGMA, GPR26, PDE9A, PCDHGA12, IL10RB, HSPA12B, PBXIP1, TMEM47,
TEK, GPR142, PABPN1, CHRM1, CNTNAP3, ADARB2, SDC3, FRAS1, DNAAF6, OR1L6, OLFML1, TSPAN10, VANGL1, RCVRN, GOLGA2, ZNF717, IGFBP4, TNR, RPS10, MICOS10, MLF1, CELF4, PRKAA2, ARHGAP42, OR56A3,
ARID1B, RELN, MPZL3, SLC12A7, RNF186, CCDC134, ACTN2, SLC2A13, DAPL1, KLRB1, ZNF778, SNCA, LRRK2, BORCS6, SLC6A7, TTLL6, ARGLU1, SGSM2, CCN1, OPN3, PROX1, MYOM3, DCDC1, OSGEP, FBP2,
PAMR1, CRTC3, FAM217A, GUCY1B1, RASSF7, NFIX, SUSD1, GFPT2, OTOG, EXOC6, SUSD6, BMF, PUM2, NACC1, LTBP1, DAPK2, SAMD11, UQCRQ, HNRNPF, UHRF1, GARIN1B, PGK2, KCTD12, ATG9B, SBF2,
DYRK1B, TMEM164, GAS2L1, GASK1B, ACTL9, FOSB, TMEM72, ARSB, PLEKHM1, FCER1G, FBXL19, ZER1, IGFBP5, VRTN, TSACC, SLC39A1, PRF1, SMTN, COL25A1, DENND10, ARHGAP17, TSPAN15, ZSWIM3, EXOC3L2, FBLN2,
PDP2, GPR146, MINAR2, LINGO1, FZD2, SH3KBP1, CACNB3, HNF4A, CCDC180, PSD3, HUS1, HEXB, CCSER1, RBM4B, SLC66A2, MYCBP, HOXB1, IL1R1, CDH9, CCDC82, POLR2D, CHRM4, TRIM6-TRIM34, RELL1, PCDHAC1,
VWA3A, PCDHGA7, PCDHGC3, ZNF292, CCDC15, KRCC1, FAM217B, ACSM3, CNOT8, TCFL5, ARHGAP31, TNFRSF19, STMN1, HIPK2, VPS13B, RGL3, CCN5, TOE1, SOX8, RTN4RL1, NUPR1, IL20RA, RLBP1, WNT9A, MYRIP,
NELFE, CMKLR2, NRXN1, DNAL4, B3GALT1, CDK5RAP3, RNF215, PCDHGA11, PRKCG, TP73, NT5C, DLC1, SH3BP2, CRISP2, SLC6A3, ARL6, AKAP3, DGKZ, OSR1, CD79A, UCP1, SYCP2, NPAS2, FADS1, SNX33,
PCDHA3, TOM1L1, FAM167A, ZIC1, MEF2D, CWC22, WASF1, SEMA6C, GABRB1, FERRY3, CYS1, NFATC2IP, SRRM4, OTX2, MYL1, RAB21, GJA5, CTDSPL, CAPSL, OR5J2, MYO9B, MAJIN, CSNK2A2, SLC6A1, BSPRY,
TMEM236, PTPN4, TET2, RBFOX2, HRH3, HNF4G, PRDM10, MDM4, SYT8, RPL30, BRPF3, MAST3, LYSET, FAAP100, IL13RA1, NUP153, SUPT5H, PKP4, ALG9, IFRD2, CPSF6, NR3C1, RXRG, GPX8, CAV1,
TRPC4, EP300, F11R, FER1L5, NLRC5, P2RX2, SLTM, BCL9, SLC35F1, MED7, FAM181B, GADD45G, HOXA4, MARCHF4, HK3, PLK2, MMP16, FAT4, OMP, PLK5, INTS14, CRABP2, SLC26A2, KLHL5, FSHR,
TRMT9B, PDE4B, CYBB, TDP1, LDHA, SSC5D, HACL2, RIOX2, GPRASP3, INO80, MYO1E, UBXN10, NR4A1, MESP2, LRRC8D, EML5, SMIM14, DEUP1, CLMN, CNOT10, SLC16A7, WBP1, HDGFL3, SLC37A1, SLCO2A1,
PCDHA9, BAHCC1, FOXJ2, ALDH6A1, MORN1, CD19, CNOT6L, CCAR1, GTF2I, CGREF1, CADM2, ZNF641, RBBP8, SRSF2, PCDHGC4, MCOLN2, IL34, OR1S1, GPR162, RAD9B, CCL25, TMEM89, RSAD2, LAX1, TRAF4,
TXLNB, ABL2, RPL5, BSX, MUSTN1, PPEF2, RFX3, GRIA1, ETAA1, COX4I2, FZD7, MINDY4, STAB1, ACVR2B, ADAM12, STXBP2, XCL1, MIER2, MEIS3, EGR3, LZTS3, MLIP, SLC25A23, GMNC, ANKS3,
D2HGDH, KANK3, PCDHA1, UTP15, TRAK2, GABPB2, SPINK8, GPR153
